Organism: Homo sapiens
Source: Harmonizome dataset Roadmap Epigenomics Histone Modification Site Profiles
Set type: histone modification site profile
Association: gene-histone modification site profile associations by modification of histone near gene in cell or tissue
Measurement: histone DNA-binding by ChIP-seq

Genes (1583):
BGN, TM9SF1, RNF111, BDH2, SGO2, RPS23, FAM111A, COQ4, SNX29P2, ARCN1, CPA4, HBE1, LFNG, MIR4708, HENMT1, TBCK, SP140L, ZNF32, SRGAP1, OLMALINC, CCBE1, LOC100505841, ATP5PF, NFATC4, LARP7,
PSMD12, RRN3P2, SVBP, TRPC1, SLC25A53, GTF2IRD1, OSR1, SNAR-E, CYBRD1, ALOX5AP, MYLK3, ZFAND5, ATP6V1C1, PAFAH1B3, SEPSECS, MIR548AA1, GMFB, GBP3, MT1E, ATAD1, SRXN1, PRICKLE2, ITPRIP, SMCHD1, TXNIP,
SEPTIN7, ITGA7, CCT5, ANAPC7, SNORD93, PIGP, DYNLRB2, ATM, SRPX, TM9SF4, SMIM10, ITPA, PRRC2C, MIRLET7I, PYROXD2, PEX3, CDCP1, CARD8, MIR3935, EIF2AK3, COL24A1, PELI2, GMPR2, CSDC2, PREPL,
STARD4, RUFY1, ATXN3, SNORD114-21, ADAMTS3, TYMP, SH3RF2, ACTN1, LAMB1, PLPP1, NUP35, DPH5, SCPEP1, NID1, DDX3X, DCPS, FRA10AC1, TACO1, CTDSP2, ZBTB47, ZNF200, JTB, RFTN2, IARS1, VAT1L,
BTN3A1, LOC643542, GTPBP2, PIK3R3, B4GALT5, SLC39A12, FAM156A, RBM26, INTU, PTP4A1, PCGF2, SHISA5, CDC7, KCNJ8, FAM13A, LENEP, MIR4733, KRTAP16-1, DNAJB14, LUZP1, IGFN1, CCDC25, NAMPT, UBE2D4, GK,
CEP170, ASTE1, PARP14, CASC15, PKN3, ZSCAN31, ZSWIM7, RHOJ, BCAP29, MIR1538, NAGLU, JAK2, EIF5A2, IFI27L2, FMO5, ITPKC, RIGI, SCYL2, ERICH6, LOXL1, FMO6P, RHBDD2, DNM1L, CCT4, LOC728084,
POLD3, ANTXR2, KCNJ15, AARSD1, DST, ARMCX3, MIDEAS, SLAIN2, GOLPH3, SCAF4, TBC1D19, CCM2, AP1M1, POLR3A, LHFPL1, SCARB1, LINC01465, CCDC88A, MIR4738, MIR4724, NF1, THAP9, LOC100288974, SLC38A6, TNKS2,
FOXO4, WDR87, CLN3, TRIM56, VPS26B, PCNP, THSD1P1, PHTF2, SLC16A12, RPF1, CD4, ATG10, RFX5, H4C5, FOXC2, MIR1282, MIR197, CFAP57, TJP1, S100A6, ORC1, TARDBP, MARCHF6, IL4I1, LAMA2,
TRIM45, PLK2, CD109, SRSF7, ENG, TMBIM4, RAP2B, NARS2, ANXA5, PRORP, DSTN, HACD1, ADGRL4, CMSS1, MICU3, BRCA2, IGF1, FBXW11, NEXN, SGPL1, ZSCAN30, UEVLD, TMEM185B, PRICKLE1, NEK7,
DTX3, SH3PXD2B, SERPINB8, PRPF38A, BTN3A3, SLC19A2, COG3, ADTRP, CCDC34, MIS18BP1, FABP3, GCNT2, TLNRD1, RUFY4, TSPYL3, SYNRG, VAPA, FBXL18, TYW2, MMP19, CD55, NRDC, P2RX6P, XAF1, LOC100288846,
ITPR2, PLEKHG7, NCKAP1, EFCAB13, MCEE, MIR1284, TWF2, CA14, VNN1, GMEB1, PLOD1, MIR3973, ERBIN, MIR4472-2, RASSF3, CCDC15, VTN, STAT5B, EPS8, CLPX, PPARG, RRAS2, LTBP3, ERCC3, NDE1,
CDKN1B, MTHFR, IFIT2, LPAR1, PRUNE1, MUS81, MAGOHB, FNDC3B, EED, DCTN6, TTC12, MIR4439, ZBED11, LONP2, CCNI, FXYD5, CLIP2, NHLRC1, ARHGAP29, AGO4, FASTKD2, CFL1P1, GPR107, S100A16, CARD18,
KLHL27, STAT3, ZGRF1, NBAS, ZBED2, SALL1, IRAG1, ERAL1, MTF2, CASP4, CMAHP, VWA8, TSNAX, MARK4, TMEM64, GNAT2, ZWILCH, ECH1, KRT37, LAPTM4A, TCHP, MCRS1, LRRFIP1, EIF6, LOC284865,
C18ORF21, IFIT1, EIF3J, FERRY3, LOC100289650, POGLUT1, LPP, LOC100287944, FEZ2, KIF1C, POPDC3, ANO6, PTK7, SUGT1, HEBP1, ATP8B4, MAN1A1, SLC35D4, RPRD2, VNN2, TRIP6, NCAPD2, RBL2, ANXA2R, SPATA24,
EIF4E, SUDS3, LRCH2, H3C6, ASCC3, MIR1469, POLR2M, FCRLA, ST7L, TM7SF3, PTPN22, RAD21, LEKR1, MAP4K3, LOXL4, PARP4, RUNDC1, QNG1, MIR181A2, DSEL, MIR30A, LOC100506178, IPO8, TYMSOS, TFAM,
MLLT11, SMC2, BTN2A1, LBH, AQP3, MTRF1, PRPS1, ZNF532, SS18, LOC285768, SH3BGR, RAPGEF3, C1orf198, KDELR3, WDR48, ANKRD22, COA3, ADD3, FAM120B, ARAP3, CDIN1, SEC24D, ATXN7L2, TRIM34, CDH6,
MRPS35, EDN2, MX1, KCTD20, SUPT6H, RXYLT1, ATG101, NCBP1, TIMM9, GANC, LYPLA2, ERLIN1, FLJ42393, DISC2, HMGCR, TAPBPL, MIR30B, RAD18, CCNL1, FRRS1, YIPF1, PDLIM3, EPC2, TCF4, PIGK,
SENP8, P2RX4, EIF2AK4, UGT2B7, LOC648987, LOC645434, FIGN, RNF217, AMOTL2, NIFK, TFCP2, TSPAN10, MALSU1, KPTN, RBM18, DMXL1, DEDD2, H4C11, BTBD3, MIR4257, TSLP, PDZK1, SH2D7, ZNF516, APOM,
TARS2, CLCN6, VAMP7, BORCS5, DMC1, OPHN1, C1QTNF2, PMAIP1, EPHA4, PLS3, BCCIP, METTL18, MEPE, CFAP69, LY96, SLC41A3, MIR4289, PRDM15, DYNC1I2, LOC643733, GRIPAP1, GOLGA1, KRTAP4-8, FOLR3, NAA50,
DDAH1, ENPP2, MYL12A, ZNF780A, ODAD4, SLC9B1, SFXN4, UBQLN2, IFIT5, LYRM4, FAM162A, AAGAB, GCN1, SASH1, TMED1, PGM2L1, GRPEL2, DENND6A, NSL1, DPAGT1, C10orf88, FNBP1L, TMEM165, C3orf38, ODAD2,
ARPC4-TTLL3, NHEJ1, GLIS1, ARPC4, CKS2, NCOA3, CLK2, TAF13, MLKL, TRAF6, TSNAX-DISC1, PFKM, CDKAL1, PDCD7, HDGFL3, TGDS, LDB2, MPDU1, PAN2, RSPH3, LIN7C, SLFN13, TEAD4, MIR3650, LIMD1,
PCBP4, RARB, PAPSS2, GATB, SEMA4B, EIF3B, SNX27, ENAM, IRAK2, ASAH1, KCNJ5-AS1, METTL4, OSBPL8, A2M, FBXL3, BUD31, HEPACAM, SEPTIN2, TRPA1, CTIF, RIOK2, PACS2, METTL8, UNC13B, MCMDC2,
ASB1, SPC24, ORMDL3, SLTM, WDFY2, ACTR3, KRT40, GNG5, AP3S1, YARS1, RAD51C, NDUFA12, IFT74, ZNF462, EXD1, ARPP19, RSU1, TAF1D, SUGCT, LOC643770, NPAS2, PTPRG, LSM1, MYD88, NUP62,
NAALADL2, NRBF2, TMEM140, MAP3K12, LGALS8, OSGIN1, PTPRQ, H4C3, APBB3, PRDX4, FKBP10, OR2S2, SPATS2, IFT70B, NCAPD3, TRIM38, ZNF335, ITGBL1, TMEM168, LRIG1, SYDE1, MIR34C, SEC24A, HDX, MIR3936HG,
C1S, KMO, TPI1P2, PCCA, MIR3936, CAP2, MROH2B, MYRF-AS1, UPF2, TMPRSS11D, NME7, ZNF215, ZSCAN20, VOPP1, ART4, CERS2, TANGO6, LINC00460, SMARCB1, YTHDF2, MLLT3, GLIPR1L1, HRCT1, ATP5MG, TRAF1,
IBTK, RCBTB2, PPP3CA, SH3BGRL, TRIM55, CEP44, APOBEC3B, PRDM10, MIR623, SCD, VTRNA1-1, GLYCTK, RPL35A, MIR3668, SEMA3A, CCDC28A, KLF9, PLXDC2, ZBTB4, WDR81, NDUFS5, ID3, TLE1, ENTPD7, SLC1A4,
CLPTM1, LMAN2, LXN, PHACTR4, ARMCX4, LOC100506314, TMEM39B, CAPZA1, H2AC14, PRSS23, TRIM3, SLC38A4, STPG4, UBXN1, IL13RA1, CCT6A2P, SYDE2, ADORA2B, OR5B2, SUCO, H3C11, ATP6V1E1, ZNF41, PTGR3, LOC339529,
SP110, ARHGEF6, PLCB4, TTC32, FAM186A, TNS3, HERPUD1, NR1H3, PSMC6, RAB8B, BLOC1S2, TRUB2, HTR2B, CAMSAP2, UBE4A, TCEANC, TMT1A, LMBRD1, DNAJA3, MAGED1, SEC14L1, IKBKG, CLU, UROS, ZNF271P,
TLE6, RPL22L1, COL3A1, TELO2, MIR1207, KYNU, IFRD1, NUDT12, SCARNA3, SPAG9, NHLRC2, TMEM244, SNX15, MRPL35, KRTAP2-1, CXCR6, RALBP1, POSTN, JPX, ARHGAP11A, MIR3978, YY1AP1, MICALL1, HMGA2, SMIM14,
DUSP16, COPZ1, EIF2A, PTN, WFDC3, LINC00265, ANKRD12, SCN9A, C18orf63, METAP1, CXCL1, BZW2, NALF1, ACOT13, OR51T1, TCP11L2, ARIH1, TEP1, LYVE1, C17orf67, UBQLN1, IMPDH1, TMEM204, CENPO, COL4A5,
KCTD11, UXS1, FKBP9, RANBP6, IFI44L, SLC22A5, ADSS2, PTBP2, IFIT1B, PON2, SEMA3B, SNHG20, NAA16, PPA1, MRRF, NPAT, SAMD12, RFX3, PPP2R3C, ATP6V0CP3, ENO2, RAD51AP1, LOC730101, DAP, FAM43A,
THAP4, KIAA0586, PSRC1, SLC25A21, IFIH1, NEK11, SLC35G2, TMEM248, NUP43, MYO5A, BUD13, HMMR, PAM, PLEKHA8P1, CMTR1, TUFT1, IGSF23, RBM8A, NEDD8-MDP1, SFR1, UBAP2, ZBTB40, PIP4P2, DORIP1, RAP1A,
USP24, LRRC25, ZBED8, NOL12, MIR155HG, VIT, PKP3, CDC37L1, MIR16-2, USF1, PNO1, ADAT2, HBB, CCDC122, KMT2E, HNMT, RPSAP52, TMEM114, HSPBAP1, MPHOSPH10, ARL14, PTPRK, RACGAP1, MTARC2, IL10RB,
RPL32P3, ZNF804A, IL12A, SLC35B2, RIC8B, PLAC8, PLEKHG4, LOC339593, MGC12916, CLEC12B, VPS54, STK32B, MBNL2, HYCC2, ILRUN, ARL6IP5, HTR7P1, ERMAP, CENATAC, PRR16, BKGD, DDX60, TPST2, ZNF614, PPP3CA-DT,
GPCPD1, RAD17, UBE2K, GTF2F2, IL21R, PTK2B, CHCHD5, GRWD1, COPZ2, KRTAP1-5, FAM229B, LYPLAL1, RPL4, HMBOX1, STYX, INO80, ACOT9, EEFSEC, ATP8A1, TNFRSF19, C1R, ICE2, UQCC1, PTX3, CPOX,
BBS2, COPG1, ARHGEF37, GIN1, FLRT2, NBEAL1, PHTF1, TMEM14B, DDIT4, GSTA4, COLGALT2, CDON, WWTR1-AS1, SP1, ULBP3, PTRHD1, CLOCK, FLNC, DPYSL3, PGK1, AKR1A1, NFAT5, FIP1L1, TRAPPC13, PCNX1,
LCA5, ATP2B4, GBP2, IL7R, FUBP1, B3GALT2, SCARNA20, GNAI1, MIR4256, MIR4676, MET, MIR107, INPP1, ATPAF1, IQGAP3, PSD3, MARCHF3, SMAGP, ACAA2, ZNF524, CSPG4, SV2A, NFKBIZ, PAK1IP1, TACC1,
PRKAA1, EXOC6B, GTF3C3, PHC3, SLC9A8, ITSN2, RPS2P32, DDX20, RARG, HOXA5, MIR2117, SQOR, AGPAT4, DEPDC5, AHR, YIF1B, CRYAB, AKT3, PMVK, MIR668, ELK4, NUCKS1, SPTLC3, GTF3A, PSMC3,
RRP15, LOC100128993, SBSN, MTPAP, STOML1, MIR4282, PTHLH, LYST, TTC28, CD46, PROCR, SLC4A4, ZNF565, FDX1, TWSG1, H2AC13, R3HCC1L, TMEM26, ZNF583, COMMD4, NBN, CALCRL, NCEH1, FANCC, ZNF222,
PAK2, UTS2B, EI24, SEC31B, ENPP1, OXTR, HMCN1, URGCP, USPL1, CHD9, SNX13, IL17RC, RIOK3, DAB2IP, ORC6, MORF4L1, CLEC14A, LINC00102, DNAI7, ALPK1, ETF1, PDE3A, RNF138P1, USP40, PKM,
GHDC, PRKG2, SREBF2, PRKACB, KBTBD7, MAP4, ARSL, TMEM106A, ELL, APOL6, MIPOL1, HS2ST1, C4orf36, SPATA17, ACBD5, XPO6, GOLGA5, IL17RE, ARAP1, UTP23, VPS37B, EPHX4, TRIM44, ZNF512, MIR484,
SH3TC2, QTGAL, ZNF710, ZNF106, FTSJ3, DLD, BAG4, IRAG1-AS1, TCIM, CDC42EP5, P4HA3, PNISR, GSTM4, P3H4, IFT52, HDLBP, KSR1, IL36R, MESTIT1, BLOC1S5, NQO1, ERAP1, PDE7B, CHI3L1, TFPI,
HSPB3, LMNA, DHRS7, KBTBD2, GNB2, COMMD10, ABI3, TRPC4AP, SNCAIP, PPP1R9B, MOCS1, RPS6KC1, KLF11, HLCS, RNF11, DDX52, C6orf89, TCEAL9, EXO5, ISCA1, SIK2, VPS35, ANKRD31, SHC3, MSRB3,
TMEM138, MED6, AFG1L, CRY1, NUPR1, HAS2-AS1, IL1RAPL1, WASHC4, GCFC2, NHERF2, OR2F2, MPHOSPH6, LAMB2, LYPD1, NHSL1-AS1, SLC9A7, LOC100287036, SGCA, AK3, MIR3148, DBF4B, ANKRD18B, ST3GAL4, ZKSCAN1, PLS1,
FAXDC2, TOMM34, UBR1, ICE1, MCC, PEF1, PXT1, TTC28-AS1, ZNF83, SELENOF, LOC100128164, PRDM10-DT, CLHC1, WSB2, ANGPTL4, CLASP1, PDP2, CAPRIN2, PKIB, CEP41, IFI16, METTL16, ZNF432, CXCL3, IL6ST,
ALDH7A1, NFX1, IDS, FXR1, SLC45A2, CAST, SLC22A4, RPL7L1, ATG4B, WDR26, RPF2, SECISBP2L, VAMP4, GALNT4, LRRC8A, TNFAIP8, UBTD2, H2BC17, NAPG, PCGF1, H2AC16, FAM221B, SRC, TIMM17A, LTBR,
CREB1, AKIRIN1, C6orf52, TERC, CLEC2B, SENP7, RBM34, RAI14, TRIOBP, STX18, FGL2, ZNF615, RIPK2, LRP10, CSTF2T, MIR554, WBP4, ASB16, HDAC8, TRIM6, PARP16, PIK3C2A, WWTR1, USP16, UFSP2,
CDK17, TIMM8A, MTHFD2L, CCDC43, PPP1R12A, GOSR2, SNHG4, RPS26, SERINC1, GPATCH8, ERGIC2, ST6GALNAC6, TNPO3, TUBE1, DDHD1, AGAP11, RERE, H2BC3, CNOT9, ANTXRL, TNRC6A, RPL23AP82, DNAAF10, TMEM260, HGD,
UBE2J2, MINDY1, S1PR3, SRGN, CFDP1, TARS1, TRAPPC9, SLC8A1, RAPGEF6, HEMK2, ME1, ERCC6L2-AS1, NDUFS4, TIAM2, BLOC1S5-TXNDC5, CNTLN, SLC10A6, KHDC1, ECI2, KRTAP4-6, MDH1B, COL4A6, RPL39L, SETMAR, SLC25A15,
IL32, PRR13, GJA1, CTSO, IFT70A, CLCN4, FBXW4, SOX5, CGGBP1, METTL15, CDK4, SUPT7L, ARHGAP18, RFTN1, IL1R1, DNAH5, CASP12, DRP2, SDCCAG8, ZNF274, HCFC2, PSG9, SLC67A1, KRT39, HDDC2,
H2AC20, SIKE1, IRAK3, NRAS, GNG12, CSPP1, VPS13B, CARD16, SRRM2, KYAT1, BARD1, ZNF548, LRP6, LOC100132356, KIF18A, RBBP4, GRAMD2B, PLEKHA5, SH3GLB1, COG5, BMP2K, PXN, FARS2, NOCT, GBP1,
TMEM237, RPLP2, AVPI1, IFITM2, PPP1CB, SLC39A11, FDXACB1, ABCG1, INHBE, LOC100507462, NR4A2, HDAC2, CCDC83, ATG12, CAVIN1, MAT2A, TMEM35A, STOM, NDUFB3, ABCG2, SSRP1, APBB2, SLC10A7, NAA30, NCSTN,
COXFA4, DNAJC2, DYM, MIR143, SAMD12-AS1, TMEM41B, RHOBTB3, VAMP2, H1-9P, SUPT3H, NIPSNAP3A, CLTA, SLC2A5, UGDH, NEIL3, DMPK, LOC100289673, ZMIZ2, SLC35A4, BCO2, CYB561A3, DDX11L2, TRIM32, SSR1, HBBP1,
OSMR, DCLRE1C, AEN, PRMT9, SLC11A2, DNAJB4, CCDC7, PDAP1, CRTC1, PSIP1, SCARNA17, LPP-AS2, CHM, CARD8-AS1, CAND2, NCOA7, CCDC22, MGC27382, MAP9, SULT1C4, MB, NCKIPSD, STK4, FNTA, SLC43A1,
DAP3, SENP1, KLC4, SLC67A2, TTPAL, CA13, TXN2, EFNA1, FSBP, LRRCC1, GPR19, MIR4799, MARF1, TM2D1, MAP7D3, COPA, TRMT5, ODF2L, CDC42SE1, MIR31HG, MESD, CASP8, TCP11L1, FRK, CBR3,
CHIC1, FNIP1, MED20, ARHGAP23, CAMKMT, HSPB7, PSME3, LRCH1, AMZ2P1, AP2B1, RFX8, KHDRBS1, KANSL3, OPTN, TRABD, BDNF-AS, KDM5A, C1orf54, LACC1, AAAS, TM4SF18, ASCC2, CAVIN3, CD160, UBA7,
ISG20, OPN4, BCR, SNX33, GALC, MRPS28, IFT81, UFD1, RAB27A, TATDN3, SNORD1A, FAM222B, FSTL3, DEDD, FBXO36, CTSC, BTF3L4, BATF2, CASP2, SEC62, HCG11, IFT57, RAMAC, TWNK, KCTD3,
ZNF770, SNX29P1, FILIP1L, P3H2, ZC3HAV1, LOC100507634, SLFN5, POGK, SPATA2, FAM86FP, AP4M1, LIMA1, PTGES3, CKAP2L, ID2, IPO13, CERS5, TMEM60, DRAM1, REG4, POLR2A, CNTF, UNK, SEPTIN11, BRAT1,
GPR39, PPP1R1C, STAR, MIR34B, PELO, SKIDA1, ZNF295-AS1, SLC35E3, LOC728730, NTF3, SLC2A2, FURIN, SLF2, SLC4A1AP, CD63, MYLK-AS1, HMGN5, ZCCHC7, ERAP2, SDF2, OLFML2B, TP53BP2, MCTS1, CASC3, MATR3,
TRA2A, CCDC77, LOC647323, GTF3C6, LINC01121, MCL1, SPTAN1, VTRNA1-2, TDP2, SOD3, GPR135, PHC1, ST7, RABGAP1, LOC154872, MIF, PTGS1, NUP93, NDC80, COX17, BTN2A3P, ZC3H12A, ACTG2, SCFD1, MED7,
ATP7A, G6PC3, TADA3, BICD1, MIR485, RNF19A, SPRED3, LGALS8-AS1, IQCH, S100PBP, EVC2, ARAF, BYSL, TMEM35B, FAP, MIR575, TMEM273, CCDC9, SLC35A3, LINC00525, GXYLT1, TBC1D15, KATNAL1, OR8D1, SYNPO,
UBE2E2, WIPF2, GNGT2, ATP5MC2, CYTL1, JUN, HOXB7, MTMR2, PIM1, YWHAH, SH3RF3, RBPMS, QTMAN, CHMP3, CPED1, NEDD8, PRPSAP1, VEZT, ALG8, INHBA, FOXP1, ADO, KPNA1, MROH8, XIRP1,
RNF121, FGF1, ADORA3, PLOD2, CREB3L1, POLE2, LAMC2, EML5, SIL1, TET2, HBD, CALU, CAND1, C1orf52, TRPM7, GPATCH2, POU6F1, RGS17, FLI1, DYNC2I2, ACTA2, USF3, GFOD2, SLC9C1, G0S2,
PHF19, BLZF1, ZNF460, ANKUB1, UBXN8, MED16, FAM131C, MSL3B

Set: H2BK15ac_IMR90
